# positive regulation of protein secretion

Organism: Mus musculus
Source: Gene Ontology annotations
Aspect: biological process
Evidence codes: IBA biological aspect of ancestor; IDA direct assay; IEA electronic annotation; IMP mutant phenotype; ISO sequence orthology; ISS sequence or structural similarity

Any process that activates or increases the frequency, rate or extent of the controlled release of a protein from a cell.

Genes annotated directly (14):
- Adora2a (adenosine A2a receptor): involved in, ISO; IEA
- Ins2 (insulin II): involved in, IBA
- Sec24a (SEC24 homolog A, COPII coat complex component): acts upstream of or within, IMP (occurs in plasma) PMID:23580231
- Pard6a (par-6 family cell polarity regulator alpha): involved in, IMP (has input Mapt) PMID:27044754
- Rph3al (rabphilin 3A-like (without C2 domains)): involved in, ISO; IEA
- Stxbp5l (syntaxin binding protein 5-like): acts upstream of or within, IDA PMID:21330375
- Ins1 (insulin I): involved in, IBA
- Ier3ip1 (immediate early response 3 interacting protein 1): involved in, ISS; IBA; IEA; ISO
- Ang (angiogenin, ribonuclease, RNase A family, 5): involved in, ISS; ISO
- Myo18a (myosin XVIIIA): involved in, ISS; ISO
- Tmed10 (transmembrane p24 trafficking protein 10): involved in, IMP PMID:32272059; ISS; IEA; ISO
- Kcnn4 (potassium intermediate/small conductance calcium-activated channel, subfamily N, member 4): acts upstream of or within, IDA PMID:11724775
- Vegfc (vascular endothelial growth factor C): involved in, ISO; IEA
- P2rx7 (purinergic receptor P2X, ligand-gated ion channel, 7): acts upstream of or within, IDA (positively regulates protein secretion) PMID:15240711

Genes annotated directly: involved in, ISO (25):
- A1cf (APOBEC1 complementation factor)
- Adam9 (ADAM metallopeptidase domain 9)
- Ang2 (angiogenin, ribonuclease A family, member 2)
- Ang3 (angiogenin, ribonuclease A family, member 3)
- Ang4 (angiogenin, ribonuclease A family, member 4)
- Ang5 (angiogenin, ribonuclease A family, member 5)
- Ang6 (angiogenin, ribonuclease A family, member 6)
- Apbb1 (amyloid beta precursor protein binding family B member 1)
- Arf1 (ARF GTPase 1)
- Ep300 (E1A binding protein p300)
- Fga (fibrinogen alpha chain)
- Fgg (fibrinogen gamma chain)
- Il13 (interleukin 13)
- Myom1 (myomesin 1)
- Pcsk1 (proprotein convertase subtilisin/kexin type 1)
- Ppia (peptidylprolyl isomerase A)
- Prkcq (protein kinase C, theta)
- Ptger4 (prostaglandin E receptor 4 (subtype EP4))
- Rab34 (RAB34, member RAS oncogene family)
- Rapgef4 (Rap guanine nucleotide exchange factor (GEF) 4)
- Siglech (sialic acid binding Ig-like lectin H)
- Tgfb3 (transforming growth factor, beta 3)
- Ttn (titin)
- Unc13b (unc-13 homolog B)
- Zfp384 (zinc finger protein 384)

Genes annotated directly: involved in, IEA; ISO (15):
- Abcg1 (ATP binding cassette subfamily G member 1)
- Ankrd1 (ankyrin repeat domain 1)
- Apbb3 (amyloid beta precursor protein binding family B member 3)
- Arf6 (ARF GTPase 6)
- Atp13a2 (ATPase type 13A2)
- Cd2ap (CD2-associated protein)
- Dnm1l (dynamin 1-like)
- Fgb (fibrinogen beta chain)
- Frmd4a (FERM domain containing 4A)
- Igf1 (insulin-like growth factor 1)
- Il1a (interleukin 1 alpha)
- Myh10 (myosin, heavy polypeptide 10, non-muscle)
- Ppid (peptidylprolyl isomerase D (cyclophilin D))
- Sytl4 (synaptotagmin-like 4)
- Trem2 (triggering receptor expressed on myeloid cells 2)

Genes annotated directly: involved in, ISS; IEA; ISO (7):
Exph5, Golph3, Golph3l, Pofut3, Pofut4, Tgfb1, Tgfb2

Further genes annotated to more specific terms (131):
- Sirt6 (sirtuin 6)
- Cacng4 (calcium channel, voltage-dependent, gamma subunit 4)
- Osbp (oxysterol binding protein)
- Abat (4-aminobutyrate aminotransferase)
- Pparg (peroxisome proliferator activated receptor gamma)
- Rac1 (Rac family small GTPase 1)
- Gcg (glucagon)
- Tunar (Tcl1 upstream neural differentiation associated RNA)
- Mpc2 (mitochondrial pyruvate carrier 2)
- Sybu (syntabulin (syntaxin-interacting))
- Gja1 (gap junction protein, alpha 1)
- Myh9 (myosin, heavy polypeptide 9, non-muscle)
- Lepr (leptin receptor)
- Gpld1 (glycosylphosphatidylinositol specific phospholipase D1)
- Gper1 (G protein-coupled estrogen receptor 1)
- Prkn (parkin RBR E3 ubiquitin protein ligase)
- Prkce (protein kinase C, epsilon)
- Trpa1 (transient receptor potential cation channel, subfamily A, member 1)
- C2cd2l (C2 calcium-dependent domain containing 2-like)
- Aacs (acetoacetyl-CoA synthetase)
- Pfkfb1 (6-phosphofructo-2-kinase/fructose-2,6-biphosphatase 1)
- Crh (corticotropin releasing hormone)
- Gpr27 (G protein-coupled receptor 27)
- Cacna1c (calcium channel, voltage-dependent, L type, alpha 1C subunit)
- Adcy8 (adenylate cyclase 8)
- Cck (cholecystokinin)
- Tardbp (TAR DNA binding protein)
- Abcc8 (ATP-binding cassette, sub-family C member 8)
- Egfr (epidermal growth factor receptor)
- Bsg (basigin)
- Pdx1 (pancreatic and duodenal homeobox 1)
- Hnf1a (HNF1 homeobox A)
- Pck2 (phosphoenolpyruvate carboxykinase 2 (mitochondrial))
- Neurod1 (neurogenic differentiation 1)
- Isl1 (ISL1 transcription factor, LIM/homeodomain)
- Lrrc8a (leucine rich repeat containing 8A VRAC subunit A)
- Casr (calcium-sensing receptor)
- Ghrl (ghrelin)
- Camk2n1 (calcium/calmodulin-dependent protein kinase II inhibitor 1)
- Camp (cathelicidin antimicrobial peptide)
- Tlr4 (toll-like receptor 4)
- Capn10 (calpain 10)
- Blk (Blk proto-oncogene, Src family tyrosine kinase)
- Gnas (GNAS complex locus)
- Dynll1 (dynein light chain LC8-type 1)
- Cacna2d1 (calcium channel, voltage-dependent, alpha2/delta subunit 1)
- Or51e2 (olfactory receptor family 51 subfamily E member 2)
- Fto (FTO alpha-ketoglutarate dependent dioxygenase)
- Mlxipl (MLX interacting protein-like)
- F2rl1 (F2R like trypsin receptor 1)
- Nr0b2 (nuclear receptor subfamily 0, group B, member 2)
- Oxct1 (3-oxoacid CoA transferase 1)
- Cartpt (CART prepropeptide)
- Nmu (neuromedin U)
- Slc25a12 (solute carrier family 25 (mitochondrial carrier, Aralar), member 12)
- Trpm4 (transient receptor potential cation channel, subfamily M, member 4)
- Atg7 (autophagy related 7)
- Trpm2 (transient receptor potential cation channel, subfamily M, member 2)
- Rbp4 (retinol binding protein 4, plasma)
- Sox4 (SRY (sex determining region Y)-box 4)
- Mmp13 (matrix metallopeptidase 13)
- Ucn3 (urocortin 3)
- C1qtnf3 (C1q and tumor necrosis factor related protein 3)
- Agt (angiotensinogen)
- Glul (glutamate-ammonia ligase)
- Gprc6a (G protein-coupled receptor, family C, group 6, member A)
- Slc2a2 (solute carrier family 2 (facilitated glucose transporter), member 2)
- Vsnl1 (visinin-like 1)
- Nadk (NAD kinase)
- Irs2 (insulin receptor substrate 2)
- Cask (calcium/calmodulin dependent serine protein kinase)
- Vps35 (VPS35 retromer complex component)
- Bglap2 (bone gamma-carboxyglutamate protein 2)
- Arrb1 (arrestin, beta 1)
- Tlr2 (toll-like receptor 2)
- Lrp1 (low density lipoprotein receptor-related protein 1)
- Sirt1 (sirtuin 1)
- Rfx6 (regulatory factor X, 6)
- Ncoa6 (nuclear receptor coactivator 6)
- Acsl4 (acyl-CoA synthetase long-chain family member 4)
- Ppard (peroxisome proliferator activator receptor delta)
- Cacna1d (calcium channel, voltage-dependent, L type, alpha 1D subunit)
- Wls (wntless WNT ligand secretion mediator)
- Stx4a (syntaxin 4A (placental))
- Gpr68 (G protein-coupled receptor 68)
- Tmem132a (transmembrane protein 132A)
- Trh (thyrotropin releasing hormone)
- Glrx (glutaredoxin)
- Vamp8 (vesicle-associated membrane protein 8)
- Tcf7l2 (transcription factor 7 like 2, T cell specific, HMG box)
- Trpm5 (transient receptor potential cation channel, subfamily M, member 5)
- Tmem181a (transmembrane protein 181A)
- Pla2g6 (phospholipase A2, group VI)
- Psmd9 (proteasome (prosome, macropain) 26S subunit, non-ATPase, 9)
- Aldoa (aldolase A, fructose-bisphosphate)
- Gipr (gastric inhibitory polypeptide receptor)
- Kif5b (kinesin family member 5B)
- Cacna1e (calcium channel, voltage-dependent, R type, alpha 1E subunit)
- Mrgpre (MAS-related GPR, member E)
- Oga (O-GlcNAcase)
- Pfkfb2 (6-phosphofructo-2-kinase/fructose-2,6-biphosphatase 2)
- Tm7sf3 (transmembrane 7 superfamily member 3)
- Hcfc1 (host cell factor C1)
- Hcar2 (hydroxycarboxylic acid receptor 2)
- Nlgn2 (neuroligin 2)
- C1qtnf12 (C1q and tumor necrosis factor related 12)
- Nr1h4 (nuclear receptor subfamily 1, group H, member 4)
- Gip (gastric inhibitory polypeptide)
- Gck (glucokinase)
- Serp1 (stress-associated endoplasmic reticulum protein 1)
- Pfkm (phosphofructokinase, muscle)
- Mcu (mitochondrial calcium uniporter)
- Nkx6-1 (NK6 homeobox 1)
- Bad (BCL2-associated agonist of cell death)
- Slc30a8 (solute carrier family 30 (zinc transporter), member 8)
- Nnat (neuronatin)
- Ptpn23 (protein tyrosine phosphatase, non-receptor type 23)
- Baiap3 (BAI1-associated protein 3)
- Glp1r (glucagon-like peptide 1 receptor)
- Nr1h2 (nuclear receptor subfamily 1, group H, member 2)
- Cd38 (CD38 antigen)
- Jak2 (Janus kinase 2)
- Myrip (myosin VIIA and Rab interacting protein)
- Efna5 (ephrin A5)
- Glud1 (glutamate dehydrogenase 1)
- Doc2b (double C2, beta)
- Hif1a (hypoxia inducible factor 1, alpha subunit)
- Gpr39 (G protein-coupled receptor 39)
- Ppp3cb (protein phosphatase 3, catalytic subunit, beta isoform)
- Ffar1 (free fatty acid receptor 1)
- Sirt3 (sirtuin 3)

Identifier: GO:0050714
Synonyms: up regulation of protein secretion; up-regulation of protein secretion; upregulation of protein secretion
Parent terms: is a regulation of protein secretion; is a positive regulation of protein transport; is a positive regulation of secretion by cell
Regulates: positively regulates protein secretion
Child terms with annotated genes: positive regulation of insulin secretion (114); positive regulation of Wnt protein secretion (5); positive regulation of adiponectin secretion (3); positive regulation of secretion of lysosomal enzymes (1); positive regulation of renin secretion into blood stream (2); positive regulation of pancreatic amylase secretion (2); positive regulation of prolactin secretion (3); positive regulation of pancreatic trypsinogen secretion (1); positive regulation of matrix metallopeptidase secretion (4)
